microRNA set: GXYLT1
Species: Homo sapiens
Database: miEAA, miRTarBase mature

microRNAs (68):
- hsa-miR-124-3p
- hsa-miR-142-5p
- hsa-miR-143-3p
- hsa-miR-193a-3p
- hsa-miR-193b-3p
- hsa-miR-203a-3p
- hsa-miR-208a-3p
- hsa-miR-208b-3p
- hsa-miR-2115-5p
- hsa-miR-219a-5p
- hsa-miR-30a-5p
- hsa-miR-30b-5p
- hsa-miR-30c-5p
- hsa-miR-30d-5p
- hsa-miR-30e-5p
- hsa-miR-3180-5p
- hsa-miR-3182
- hsa-miR-32-5p
- hsa-miR-320a-3p
- hsa-miR-320b
- hsa-miR-320c
- hsa-miR-320d
- hsa-miR-335-5p
- hsa-miR-33a-5p
- hsa-miR-340-5p
- hsa-miR-3617-5p
- hsa-miR-3658
- hsa-miR-365a-3p
- hsa-miR-365b-3p
- hsa-miR-3675-3p
- hsa-miR-3714
- hsa-miR-3910
- hsa-miR-4303
- hsa-miR-4429
- hsa-miR-4445-5p
- hsa-miR-4484
- hsa-miR-4682
- hsa-miR-4698
- hsa-miR-4729
- hsa-miR-4756-3p
- hsa-miR-4770
- hsa-miR-4782-3p
- hsa-miR-499a-5p
- hsa-miR-506-3p
- hsa-miR-508-3p
- hsa-miR-516a-3p
- hsa-miR-516b-3p
- hsa-miR-520a-5p
- hsa-miR-525-5p
- hsa-miR-545-5p
- hsa-miR-548an
- hsa-miR-548c-3p
- hsa-miR-5582-5p
- hsa-miR-5590-3p
- hsa-miR-568
- hsa-miR-5701
- hsa-miR-6088
- hsa-miR-641
- hsa-miR-6766-3p
- hsa-miR-6768-3p
- hsa-miR-7162-5p
- hsa-miR-7856-5p
- hsa-miR-885-5p
- hsa-miR-9-3p
- hsa-miR-92a-3p
- hsa-miR-92b-3p
- hsa-miR-944
- hsa-miR-99a-5p
